Organism: Sus scrofa
Source: Gene Ontology annotations
Aspect: cellular component
Evidence codes: IBA biological aspect of ancestor; IEA electronic annotation

Genes annotated directly (2):
- ITGA10: part of, IBA; IEA
- ITGB1: part of, IEA

GO term: integrin alpha10-beta1 complex
An integrin complex that comprises one alpha10 subunit and one beta1 subunit.
Identifier: GO:0034680
Synonyms: alpha10-beta1 integrin complex
Parent terms: is a integrin complex
